Gene set: branchiomeric skeletal muscle development
Species: Homo sapiens
Database: Harmonizome dataset GO Biological Process Annotations 2025
Description: The process whose specific outcome is the progression of the branchiomeric skeletal muscle over time, from its formation to the mature structure. The branchiomeric muscle is derived from cranial mesoderm and controls facial expression, pharyngeal and laryngeal function, operating the jaw. The muscle begins its development with the differentiation of the muscle cells and ends with the mature muscle. Branchiomeric muscles of mammals correspond to the gill musculature of fish. (Gene Ontology, GO_0014707)
Link: http://amigo.geneontology.org/amigo/term/GO:0014707
Set type: biological process
Association: gene-biological process associations from curated gene annotations
Measurement: association by literature curation

Genes (1):
TCF21
